MEGESTROL ACETATE
Homo sapiens, Probes & Drugs

Targets (10):
- ABCB11 (ATP binding cassette subfamily B member 11): cellular pActivity 4.75
- AR (androgen receptor): biochemical pActivity 7.74
- CYP2C9 (cytochrome P450 family 2 subfamily C member 9): cellular pActivity 5.0
- GABRA1 (gamma-aminobutyric acid type A receptor subunit alpha1): biochemical pActivity 5.17
- HIF1A (hypoxia inducible factor 1 subunit alpha): biochemical pActivity 5.1
- LMNA (lamin A/C): biochemical pActivity 5.05
- NPSR1 (neuropeptide S receptor 1): biochemical pActivity 5.45
- NR3C1 (nuclear receptor subfamily 3 group C member 1): agonist; cellular pActivity 7.89
- PGR (progesterone receptor): biochemical pActivity 8.4
- POLB (DNA polymerase beta): biochemical pActivity 4.15
